Organism: Homo sapiens
Source: Enrichr library huMAP
Set type: proteins that physically interact with the named protein or belong to its complex
Resource: http://proteincomplexes.org/

Genes (10):
PCYT1A, RUFY2, KIFC3, SYNE2, RFWD3, DAPK3, BEGAIN, FRAT2, NIN, CEP170B

Gene set: CEP170
